signaling receptor inhibitor activity
Drosophila melanogaster, Gene Ontology annotations

Binds to and modulates the activity of a signaling receptor.

Identifier: GO:0030547
Parent terms: is a signaling receptor regulator activity; is a molecular function inhibitor activity
Child terms with annotated genes: acetylcholine receptor inhibitor activity (1); receptor antagonist activity (2)
Aspect: molecular function
Evidence codes: IBA biological aspect of ancestor; IDA direct assay; IPI physical interaction

Genes annotated directly (3):
- kek1 (kekkon 1): enables, IDA PMID:11782411; IDA (has input Egfr; part of negative regulation of epidermal growth factor receptor signaling pathway) PMID:12900463; IDA (has input Egfr; part of negative regulation of epidermal growth factor receptor signaling pathway) PMID:15166146; IBA
- Rel (Relish): enables, IPI with dome (has input dome; part of negative regulation of receptor signaling pathway via JAK-STAT) PMID:35905720
- kek4 (kekkon 4): enables, IBA

Further genes annotated to more specific terms (3):
- aos (argos)
- qvr (quiver)
- CG8507 (uncharacterized protein)
